GO term: Wnt-protein binding
Species: Bos taurus
Database: Gene Ontology annotations
Description: Binding to a Wnt-protein, a secreted growth factor involved in signaling.
Identifier: GO:0017147
Parent terms: is a protein binding
Aspect: molecular function
Evidence codes: IBA biological aspect of ancestor; IEA electronic annotation; ISS sequence or structural similarity

Genes annotated directly (2):
- FRZB (frizzled related protein): enables, ISS; IBA; IEA
- APCDD1 (APC down-regulated 1): enables, IEA; IBA

Genes annotated directly: enables, IBA; IEA (6):
FZD5, FZD6, FZD7, FZD9, ROR2, TRABD2B

Genes annotated directly: enables, IEA (10):
- A0AAF6ZDH4
- APCDD1L (APC down-regulated 1 like)
- CRIPTO (cripto, EGF-CFC family member)
- CTHRC1 (collagen triple helix repeat containing 1)
- FZD10 (frizzled class receptor 10)
- LRP5 (LDL receptor related protein 5)
- LRP6 (LDL receptor related protein 6)
- PTPRO (protein tyrosine phosphatase receptor type O)
- RECK (reversion inducing cysteine rich protein with kazal motifs)
- WLS (Wnt ligand secretion mediator)

Genes annotated directly: enables, IBA (4):
MUSK, SFRP5, SFRP1, FZD8
